# negative regulation of tor signaling

Organism: Homo sapiens
Source: Harmonizome dataset GO Biological Process Annotations
Set type: biological process
Association: gene-biological process associations from curated gene annotations
Measurement: association by literature curation

Any process that stops, prevents, or reduces the frequency, rate or extent of TOR signaling. (Gene Ontology, GO_0032007)

Genes (23):
- AKT1S1 (AKT1 substrate 1)
- BMAL1 (basic helix-loop-helix ARNT like 1)
- DDIT4 (DNA damage inducible transcript 4)
- DEPTOR (DEP domain containing MTOR interacting protein)
- FLCN (folliculin)
- FNIP1 (folliculin interacting protein 1)
- GSK3A (glycogen synthase kinase 3 alpha)
- HIF1A (hypoxia inducible factor 1 subunit alpha)
- MAPKAPK5 (MAPK activated protein kinase 5)
- NUAK1 (NUAK family kinase 1)
- NUAK2 (NUAK family kinase 2)
- PDCD6 (programmed cell death 6)
- PRKAA1 (protein kinase AMP-activated catalytic subunit alpha 1)
- PRKAA2 (protein kinase AMP-activated catalytic subunit alpha 2)
- SH3BP4 (SH3 domain binding protein 4)
- SIRT1 (sirtuin 1)
- TBC1D7 (TBC1 domain family member 7)
- TIPE1 (TNF alpha induced protein 8 like 1)
- TMEM127 (transmembrane protein 127)
- TSC1 (TSC complex subunit 1)
- TSC2 (TSC complex subunit 2)
- UBR1 (ubiquitin protein ligase E3 component n-recognin 1)
- UBR2 (ubiquitin protein ligase E3 component n-recognin 2)

Link: http://amigo.geneontology.org/amigo/term/GO:0032007
